# erythrocyte differentiation

Organism: Xenopus laevis
Source: Gene Ontology annotations
Aspect: biological process
Evidence codes: IEA electronic annotation; IEP expression pattern; IGI genetic interaction; ISS sequence or structural similarity

The process in which a myeloid precursor cell acquires specializes features of an erythrocyte.

Genes annotated directly (8):
- gata1.L (GATA binding protein 1 L homeolog): acts upstream of or within, IGI with tal1.S PMID:11493549; IGI with lmo2.S PMID:11493549
- flvcr1.L (FLVCR choline and heme transporter 1 L homeolog): acts upstream of or within, IEA
- flvcr1.S (FLVCR choline and heme transporter 1 S homeolog): acts upstream of or within, IEA
- tal1.S (T-cell acute lymphocytic leukemia 1 S homeolog): acts upstream of or within, IGI with gata1.L PMID:11493549; IGI with lmo2.S PMID:11493549
- epor.L (erythropoietin receptor L homeolog): acts upstream of or within, IEP PMID:16378761
- lmo2.S (LIM domain only 2 S homeolog): acts upstream of or within, IGI with tal1.S PMID:11493549; IGI with gata1.L PMID:11493549
- uba5.S (ubiquitin like modifier activating enzyme 5 S homeolog): acts upstream of or within, ISS
- lyn.L (LYN proto-oncogene, Src family tyrosine kinase L homeolog): acts upstream of or within, ISS

Further genes annotated to more specific terms (2):
- nemp1.L (nuclear envelope integral membrane protein 1 L homeolog)
- nemp1.S (nuclear envelope integral membrane protein 1 S homeolog)

Identifier: GO:0030218
Synonyms: erythrocyte cell differentiation; erythropoiesis; RBC differentiation; red blood cell differentiation
Parent terms: is a myeloid cell differentiation; part of erythrocyte homeostasis
Child terms with annotated genes: enucleate erythrocyte differentiation (2); erythrocyte development (2)
